him-1 (Structural maintenance of chromosomes protein 1)
Caenorhabditis elegans, TransmiR v3, ChIP-seq

Level 1: binding at a predicted promoter (43):
cel-mir-1819, cel-mir-1824, cel-mir-1828, cel-mir-1829a, cel-mir-1830, cel-mir-1832a, cel-mir-1833, cel-mir-2, cel-mir-2212, cel-mir-2215, cel-mir-2216, cel-mir-2221, cel-mir-229, cel-mir-230, cel-mir-239a, cel-mir-243, cel-mir-249, cel-mir-35, cel-mir-354, cel-mir-356a, cel-mir-36, cel-mir-37, cel-mir-38, cel-mir-39, cel-mir-40,
cel-mir-41, cel-mir-4930, cel-mir-4936, cel-mir-4938, cel-mir-52, cel-mir-5549, cel-mir-5595, cel-mir-60, cel-mir-64, cel-mir-65, cel-mir-66, cel-mir-71, cel-mir-73, cel-mir-74, cel-mir-8186-1, cel-mir-8209, cel-mir-8211, cel-mir-86

Level 2: binding at a promoter supported by high-throughput data (4):
- cel-mir-54
- cel-mir-55
- cel-mir-8186-2
- cel-mir-56
